# NLK

Organism: Homo sapiens
Source: Harmonizome dataset Pathway Commons Protein-Protein Interactions
Set type: interacting protein
Association: protein-protein associations from low-throughput or high-throughput protein-protein interaction data
Measurement: association by data aggregation

nemo-like kinase.  (NCBI Entrez Gene Database, 51701)

Genes (270):
AAK1, ABL1, ABL2, ACOX3, ACTB, ACTN4, ACVR1, ACVR1B, ACVR2B, ADAM28, ADCK1, ADK, AFF4, AHRR, ALDOA, ALPK3, ANAPC5, ANAPC7, ANP32A, ANXA2, AP2A1, AP2B1, AP2M1, ARAF, ASGR1,
ATAD3B, ATF2, ATM, ATP5F1A, ATP5F1B, ATP5F1C, ATR, ATXN1, AURKA, AURKB, AZI2, BACH1, BCR, BLK, BMP2K, BMPR1A, BRAF, BRD3, BRD4, BTK, C2CD5, CAD, CAMK2A, CAMK2B, CAMK2D,
CAMK2G, CAMKK2, CCNH, CCP110, CDK1, CDK12, CDK13, CDK2, CDK3, CDK5, CDK7, CDK9, CEP97, CHD7, CLK1, CNOT11, CNOT12, CNOT2, CNOT3, COQ8A, CREBBP, CSK, CSNK1A1, CSNK1A1L, CSNK1D,
CSNK1E, CSNK1G1, CSNK1G2, CSNK1G3, CSNK2A1, CSNK2A2, CSNK2B, CTBP1, CTNNB1, CUL1, DCK, DCTPP1, DDR1, DOK1, DOK2, DYRK1A, EIF2AK1, EIF2AK4, EIF3J, ELAVL1, EP300, EPHA2, EPHA5, EPHA7, EPHB1,
EPHB2, EPHB3, EPHB4, FAM222A, FAM222B, FBXW4, FBXW5, FER, FES, FGFR1, FGR, FOXO1, FOXO3, FOXO4, FRYL, FYN, G3BP1, GAK, GAPVD1, GFPT1, GRAMD1A, GSK3A, GSK3B, HCK, HIPK1,
HIPK2, HNF1A, HNRNPU, HRNR, HSP90AB1, IGF1R, INPPL1, INSR, JAK1, JAK2, KIT, KPNB1, LEF1, LIMK1, LIMK2, LSM14A, LYN, MAP2K2, MAP3K11, MAP3K2, MAP3K3, MAP3K4, MAP3K7, MAP4K2, MAP4K5,
MAPK1, MAPK10, MAPK14, MAPK15, MAPK3, MAPK6, MAPK9, MARK1, MARK2, MARK3, MARK4, MDM2, MELK, MLLT1, MNAT1, MTOR, MYB, MYBL1, MYBL2, NCK2, NEK11, NEK9, NQO2, NTRK1, OBI1,
PAK4, PASK, PDE4A, PDHA1, PDPK1, PHKG2, PIK3C2A, PIP4K2C, PKM, PKMYT1, PKN1, PKN3, PLK1, PLK4, PPARG, PRKAA1, PRKAB1, PRKAB2, PRKCA, PRKCB, PRKCD, PRKCG, PRKCQ, PRKD2, PRKDC,
PTK2, PTK2B, PTPN18, RANBP2, RANGAP1, RCHY1, RIPK2, ROCK2, RPS6KA1, RPS6KA2, RPS6KA3, RPS6KA4, RPS6KA6, SACK1A, SDR16C5, SEC16A, SETDB1, SGK1, SHANK2, SHC1, SIK2, SIK3, SKI, SKP2, SLK,
SMAD4, SPEG, SRC, SRRM2, SSB, STAT3, STAT5A, STK16, SYK, TAB1, TAB2, TANK, TAOK1, TAOK3, TBK1, TBKBP1, TCF7L1, TCF7L2, TEC, TESK2, TFDP1, TGFBR1, TLE1, TLE3, TLE5,
TMEM94, TMX1, TNFRSF14, TNIK, TNK1, TNK2, TP53, TRIM28, TRPS1, TTN, TUBA1B, TYK2, UBAP2L, UBC, ULK3, USP4, WDCP, WEE1, YES1, ZHX3

Link: http://www.ncbi.nlm.nih.gov/gene/51701
